Intestinal epithelial cells, Intestine
Homo sapiens, ScType database

Tissue: Intestine

Expressed markers (15):
RP11-395B7.2, TRIM31, UNC5CL, RP11-468N14.13, ALPI, ARL14, AC024592.9, DEFB1, RP11-462G2.1, LINC00955, CIMAP2, HMGN1P20, EGFR-AS1, CA7, RP3-417L20.4
